Curated Gene Ontology annotations of one organism
Evidence codes: EXP inferred from experiment; IC inferred by curator; IDA direct assay; IMP mutant phenotype; ISS sequence or structural similarity

(R)-2-hydroxyglutarate (NAD+) dehydrogenase activity (molecular function, GO:0120568)
- serA (D-3-phosphoglycerate dehydrogenase): enables, ISS

2-amino-4-hydroxy-6-hydroxymethyldihydropteridine diphosphokinase activity (molecular function, GO:0003848)
- folK (2-amino-4-hydroxy-6-hydroxymethyldihydropteridine pyrophosphokinase): enables, ISS

3'-5' DNA helicase activity (molecular function, GO:0043138)
- recG (ATP-dependent DNA helicase RecG): enables, ISS

5'-3' DNA helicase activity (molecular function, GO:0043139)
- dnaB (Replicative DNA helicase DnaB): enables, ISS

ATP hydrolysis activity (molecular function, GO:0016887)
- recG: enables, ISS
- dnaB: enables, ISS

DNA negative supercoiling activity (molecular function, GO:0034335)
- gyrA (DNA gyrase subunit A): enables, IDA PMID:17325221
- gyrB (DNA gyrase subunit B): enables, IDA PMID:17325221

GDP-Man:Man(3)GlcNAc(2)-PP-Dol alpha-1,2-mannosyltransferase activity (molecular function, GO:0004377)
- pimA (Phosphatidyl-myo-inositol mannosyltransferase): enables, ISS

L-aspartate oxidase activity (molecular function, GO:0008734)
- nadB (L-aspartate oxidase): enables, ISS

NAD binding (molecular function, GO:0051287)
- gapA (Glyceraldehyde-3-phosphate dehydrogenase): enables, ISS

NAD+ binding (molecular function, GO:0070403)
- hom (Homoserine dehydrogenase): enables, ISS

P-type manganese transporter activity (molecular function, GO:0140613)
- ctpC (Manganese-exporting P-type ATPase): enables, ISS

P-type monovalent copper transporter activity (molecular function, GO:0140581)
- ctpA (Copper-exporting P-type ATPase): enables, ISS

S-methyl-5-thioadenosine phosphorylase activity (molecular function, GO:0017061)
- pgeF (Peptidoglycan editing factor PgeF): enables, ISS

adenosine deaminase activity (molecular function, GO:0004000)
- pgeF: enables, ISS

alpha,alpha-trehalose-phosphate synthase (GDP-forming) activity (molecular function, GO:0047260)
- otsA (Trehalose-6-phosphate synthase): enables, ISS

alpha,alpha-trehalose-phosphate synthase (UDP-forming) activity (molecular function, GO:0003825)
- otsA: enables, ISS

asparaginase activity (molecular function, GO:0004067)
- ansA (L-asparaginase): enables, ISS

beta-phosphoglucomutase activity (molecular function, GO:0008801)
- ML0393 (Beta-phosphoglucomutase): enables, ISS

biotin carboxylase activity (molecular function, GO:0004075)
- bccA (Biotin-dependent acyl-coenzyme A carboxylase alpha3 subunit): enables, ISS

cysteine desulfurase activity (molecular function, GO:0031071)
- cyd (Probable cysteine desulfurase 1): enables, ISS

dihydropteroate synthase activity (molecular function, GO:0004156)
- folP1 (Dihydropteroate synthase): enables, EXP PMID:10542185

exopolyphosphatase activity (molecular function, GO:0004309)
- ML2434 (Exopolyphosphatase 1): enables, ISS

fatty acyl-CoA hydrolase activity (molecular function, GO:0047617)
- tesA (Thioesterase TesA): enables, ISS

ferric iron binding (molecular function, GO:0008199)
- hupB (DNA-binding protein HupB): enables, IDA PMID:21698192

ferroxidase activity (molecular function, GO:0004322)
- hupB: enables, IDA PMID:21698192

glucokinase activity (molecular function, GO:0004340)
- ppgK (Polyphosphate glucokinase): enables, ISS

glyceraldehyde-3-phosphate dehydrogenase (NAD+) (phosphorylating) activity (molecular function, GO:0004365)
- gapA: enables, ISS

glycerol kinase activity (molecular function, GO:0004370)
- glpK (Glycerol kinase): enables, ISS

guanine phosphoribosyltransferase activity (molecular function, GO:0052657)
- hpt (Hypoxanthine-guanine phosphoribosyltransferase): enables, ISS

homoserine dehydrogenase activity (molecular function, GO:0004412)
- hom: enables, ISS

hypoxanthine phosphoribosyltransferase activity (molecular function, GO:0004422)
- hpt: enables, ISS

isocitrate lyase activity (molecular function, GO:0004451)
- aceA (Isocitrate lyase): enables, ISS

magnesium ion binding (molecular function, GO:0000287)
- wecA (Decaprenyl-phosphate N-acetylglucosaminephosphotransferase): enables, ISS

manganese ion binding (molecular function, GO:0030145)
- wecA: enables, ISS

peptidoglycan glycosyltransferase activity (molecular function, GO:0008955)
- rodA (Peptidoglycan glycosyltransferase RodA): enables, ISS

phosphatidate cytidylyltransferase activity (molecular function, GO:0004605)
- cdsA (Phosphatidate cytidylyltransferase): enables, ISS

phosphatidylethanolamine binding (molecular function, GO:0008429)
- mmpL3 (Probable trehalose monomycolate exporter MmpL3): enables, ISS

phosphatidylinositol alpha-mannosyltransferase activity (molecular function, GO:0043750)
- pimA: enables, ISS

phosphoglycerate dehydrogenase activity (molecular function, GO:0004617)
- serA: enables, ISS

phosphotransferase activity, for other substituted phosphate groups (molecular function, GO:0016780)
- wecA: enables, ISS

polyphosphate-glucose phosphotransferase activity (molecular function, GO:0047330)
- ppgK: enables, ISS

protein histidine kinase activity (molecular function, GO:0004673)
- prrB (Sensor-type histidine kinase PrrB): enables, ISS
- senX3 (Sensor-like histidine kinase SenX3): enables, ISS

protein homodimerization activity (molecular function, GO:0042803)
- phoU1 (Phosphate-specific transport system accessory protein PhoU homolog 1): enables, ISS
- pheA (Prephenate dehydratase): enables, ISS

quinol-cytochrome-c reductase activity (molecular function, GO:0008121)
- qcrC (Cytochrome bc1 complex cytochrome c subunit): enables, ISS
- qcrB (Cytochrome bc1 complex cytochrome b subunit): enables, ISS

ribose-5-phosphate isomerase activity (molecular function, GO:0004751)
- rpiB (Ribose-5-phosphate isomerase B): enables, ISS

sequence-specific DNA binding (molecular function, GO:0043565)
- lexA (LexA repressor): enables, IMP PMID:9427395

tRNA dihydrouridine synthase activity (molecular function, GO:0017150)
- dus (Probable tRNA-dihydrouridine synthase): enables, ISS

thioredoxin-disulfide reductase (NADPH) activity (molecular function, GO:0004791)
- trxB/A (Bifunctional thioredoxin reductase/thioredoxin): enables, ISS

L-methionine biosynthetic process (biological process, GO:0071265)
- hom: involved in, ISS

L-threonine biosynthetic process (biological process, GO:0009088)
- hom: involved in, ISS

L-threonine metabolic process (biological process, GO:0006566)
- ilvA (L-threonine dehydratase biosynthetic IlvA): involved in, ISS

cell division (biological process, GO:0051301)
- ftsX (Cell division protein FtsX): involved in, ISS

cell wall biogenesis (biological process, GO:0042546)
- mmpL3: involved in, ISS

cell wall macromolecule biosynthetic process (biological process, GO:0044038)
- wecA: involved in, ISS

cell wall organization (biological process, GO:0071555)
- wecA: involved in, ISS

glycerol metabolic process (biological process, GO:0006071)
- glpK: involved in, ISS

glycolipid biosynthetic process (biological process, GO:0009247)
- pimA: involved in, ISS

mycolic acid biosynthetic process (biological process, GO:0071768)
- mmpL3: involved in, ISS

negative regulation of phosphate metabolic process (biological process, GO:0045936)
- phoU1: involved in, ISS

negative regulation of phosphate transmembrane transport (biological process, GO:2000186)
- phoU1: involved in, ISS

pentose-phosphate shunt, non-oxidative branch (biological process, GO:0009052)
- rpiB: involved in, ISS

phosphatidylinositol metabolic process (biological process, GO:0046488)
- pimA: involved in, ISS

regulation of membrane potential (biological process, GO:0042391)
- mmpL3: involved in, ISS

response to antibiotic (biological process, GO:0046677)
- mmpL3: involved in, ISS

cell septum (cellular component, GO:0030428)
- mmpL3: located in, ISS

cell surface (cellular component, GO:0009986)
- hupB: located in, EXP PMID:10449784
- lppX (Putative phthiocerol dimycocerosate transporter LppX): located in, ISS
- groEL2 (Chaperonin GroEL 2): located in, ISS

cell tip (cellular component, GO:0051286)
- mmpL3: located in, ISS

cytoplasm (cellular component, GO:0005737)
- kasA (3-oxoacyl-[acyl-carrier-protein] synthase 1): located in, ISS
- phoU1: located in, ISS
- eccA3 (ESX-3 secretion system protein EccA3): located in, ISS
- cgoX (Coproporphyrinogen III oxidase): located in, ISS
- kasB (3-oxoacyl-[acyl-carrier-protein] synthase 2): located in, ISS
- nadB: located in, ISS
- eccA1 (ESX-1 secretion system protein EccA1): located in, ISS
- dnaN (Beta sliding clamp): located in, ISS

encapsulin nanocompartment (cellular component, GO:0140737)
- enc (Type 2A encapsulin shell protein): located in, IC PMID:34362927; located in, ISS
- cyd: located in, IC PMID:34362927; located in, ISS

extracellular region (cellular component, GO:0005576)
- esxB (ESAT-6-like protein EsxB): located in, ISS
- lppX: located in, ISS
- esxR (ESAT-6-like protein EsxR): located in, ISS
- ansA: located in, ISS
- lprG (Lipoarabinomannan carrier protein LprG): located in, ISS

plasma membrane (cellular component, GO:0005886)
- pimA: located in, ISS
- ctpA: located in, ISS
- ML0110 (Arabinogalactan biosynthesis recruiting protein ML0110): located in, ISS
- aftA (Galactan 5-O-arabinofuranosyltransferase): located in, ISS
- ctpC: located in, ISS
- rodA: located in, ISS
- mmpL3: located in, ISS

protein-DNA complex (cellular component, GO:0032993)
- lexA: part of, IMP PMID:9427395

Organism: Mycobacterium leprae TN
